Disease: Branchioma
Species: Rattus norvegicus
Database: Rat Genome Database disease ontology annotations
Description: A tumor derived from branchial epithelium or branchial rests. (Dorland, 27th ed)
Identifier: DOID:9005282
Synonyms: Branchial Cleft Cyst; Branchial Cleft Cysts; Branchial Cyst; Branchial Cysts; Branchiomas
Parent terms: is a Cysts
Evidence codes: ISO sequence orthology

Genes annotated directly (1):
- Pax3 (paired box 3): ISO from ClinVar
